# Propagating cell, Lung, Lung Adenocarcinoma

Organism: Mus musculus
Source: CellMarker 2.0
Tissue: Lung
Condition: Lung Adenocarcinoma

Marker genes (2):
- Cd24a (CD24a antigen): experiment (PMID 32891189)
- SCA1: experiment (PMID 32891189)

Papers: Organoids Model Transcriptional Hallmarks of Oncogenic KRAS Activation in Lung Epithelial Progenitor Cells. Cell stem cell 2020 (PMID 32891189)
